Organism: Mus musculus
Source: miEAA, GO Annotations indirect mature

microRNAs (44):
mmu-let-7b-5p, mmu-miR-23b-3p, mmu-miR-690, mmu-miR-324-3p, mmu-miR-24-3p, mmu-miR-466a-3p, mmu-miR-466i-3p, mmu-miR-17-5p, mmu-miR-669m-3p, mmu-miR-434-3p, mmu-miR-323-3p, mmu-miR-203-5p, mmu-miR-124-3p, mmu-miR-1958, mmu-miR-598-3p, mmu-miR-467g, mmu-miR-362-3p, mmu-miR-466d-3p, mmu-miR-743a-3p, mmu-miR-466f-3p, mmu-miR-1894-3p, mmu-miR-680, mmu-miR-466n-3p, mmu-miR-329-3p, mmu-miR-466e-3p,
mmu-miR-297b-3p, mmu-miR-375-3p, mmu-miR-146b-5p, mmu-miR-743b-3p, mmu-miR-3082-5p, mmu-miR-23a-3p, mmu-miR-200a-3p, mmu-miR-467f, mmu-miR-15a-5p, mmu-miR-5122, mmu-miR-376c-3p, mmu-miR-669f-3p, mmu-miR-185-5p, mmu-miR-149-5p, mmu-miR-700-3p, mmu-miR-340-5p, mmu-miR-146a-5p, mmu-miR-466l-3p, mmu-miR-9-5p

microRNA set: sympathetic ganglion development (GO:0061549)
